Organism: Rattus norvegicus
Source: Gene Ontology annotations
Aspect: biological process
Evidence codes: ISO sequence orthology

Genes annotated directly (2):
- Col3a1 (collagen type III alpha 1 chain): involved in, ISO
- Enpp1 (ectonucleotide pyrophosphatase/phosphodiesterase 1): involved in, ISO

Genes annotated directly: acts upstream of or within, ISO (5):
- Carm1 (coactivator-associated arginine methyltransferase 1)
- Ext1 (exostosin glycosyltransferase 1)
- Sox9 (SRY-box transcription factor 9)
- Ext2 (exostosin glycosyltransferase 2)
- Dspp (dentin sialophosphoprotein)

Further genes annotated to more specific terms (69):
- Alpl (alkaline phosphatase, biomineralization associated)
- Atf2 (activating transcription factor 2)
- Axin2 (axin 2)
- Bmp4 (bone morphogenetic protein 4)
- Bmp6 (bone morphogenetic protein 6)
- Bpnt2 (3'(2'), 5'-bisphosphate nucleotidase 2)
- Cbs (cystathionine beta synthase)
- Cer1 (cerberus 1, DAN family BMP antagonist)
- Col10a1 (collagen type X alpha 1 chain)
- Col13a1 (collagen type XIII alpha 1 chain)
- Col1a1 (collagen type I alpha 1 chain)
- Col27a1 (collagen type XXVII alpha 1 chain)
- Col2a1 (collagen type II alpha 1 chain)
- Col9a1 (collagen type IX alpha 1 chain)
- Comp (cartilage oligomeric matrix protein)
- Creld2 (CRELD disulfide isomerase 2)
- Csgalnact1 (chondroitin sulfate N-acetylgalactosaminyltransferase 1)
- Cst5 (cystatin D)
- Ctdspl2 (CTD small phosphatase like 2)
- Dlx5 (distal-less homeobox 5)
- Fgf18 (fibroblast growth factor 18)
- Fosl2 (FOS like 2, AP-1 transcription factor subunit)
- Foxc1 (forkhead box C1)
- Galnt3 (polypeptide N-acetylgalactosaminyltransferase 3)
- Ghr (growth hormone receptor)
- Gnas (GNAS complex locus)
- Gusb (glucuronidase, beta)
- Hoxa11 (homeobox A11)
- Hoxd11 (homeobox D11)
- Hspg2 (heparan sulfate proteoglycan 2)
- Ift80 (intraflagellar transport 80)
- Ihh (Indian hedgehog signaling molecule)
- Inppl1 (inositol polyphosphate phosphatase-like 1)
- Matn1 (matrilin 1)
- Mef2c (myocyte enhancer factor 2C)
- Mef2d (myocyte enhancer factor 2D)
- Mmp13 (matrix metallopeptidase 13)
- Mmp14 (matrix metallopeptidase 14)
- Mmp16 (matrix metallopeptidase 16)
- Nab1 (Ngfi-A binding protein 1)
- Nab2 (Ngfi-A binding protein 2)
- Nfix (nuclear factor I X)
- Nppc (natriuretic peptide C)
- Npr2 (natriuretic peptide receptor 2)
- Pex7 (peroxisomal biogenesis factor 7)
- Phospho1 (phosphoethanolamine/phosphocholine phosphatase 1)
- Poc1a (POC1 centriolar protein A)
- Pthlh (parathyroid hormone-like hormone)
- Rara (retinoic acid receptor, alpha)
- Rarb (retinoic acid receptor, beta)
- Rarg (retinoic acid receptor, gamma)
- Runx2 (RUNX family transcription factor 2)
- Scube2 (signal peptide, CUB domain and EGF like domain containing 2)
- Scx (scleraxis bHLH transcription factor)
- Serpinh1 (serpin family H member 1)
- Shox2 (SHOX homeobox 2)
- Sik3 (SIK family kinase 3)
- Smpd3 (sphingomyelin phosphodiesterase 3)
- Stc1 (stanniocalcin 1)
- Tek (TEK receptor tyrosine kinase)
- Tgfbr2 (transforming growth factor, beta receptor 2)
- Thbs1 (thrombospondin 1)
- Thbs3 (thrombospondin 3)
- Tlr4 (toll-like receptor 4)
- Tmem119 (transmembrane protein 119)
- Trip11 (thyroid hormone receptor interactor 11)
- Trpv4 (transient receptor potential cation channel, subfamily V, member 4)
- Tsku (tsukushi, small leucine rich proteoglycan)
- Zmpste24 (zinc metallopeptidase STE24)

GO term: endochondral bone morphogenesis
The process in which bones are generated and organized as a result of the conversion of initial cartilaginous anlage into bone.
Identifier: GO:0060350
Parent terms: is a bone morphogenesis
Child terms with annotated genes: endochondral ossification (41); cartilage development involved in endochondral bone morphogenesis (43)
